Gene group: Mitochondrial complex I assembly complex
Species: Homo sapiens
Database: HGNC gene groups
Description: References: PMID:22982022, PMID:32320651.
Identifier: HGNC group 1387
Parent terms: subgroup of Mitochondrial respiratory chain complex assembly factors

Members (6):
COA1, TMEM186, ECSIT, NDUFAF1, ACAD9, TMEM126B
